microRNA set: positive regulation of mesenchymal stem cell differentiation (GO:2000741)
Species: Rattus norvegicus
Database: miEAA, GO Annotations indirect mature

microRNAs (1):
- rno-miR-101a-3p
